Organism: Homo sapiens
Source: BloodGen3 blood transcription modules
Method: co-expression across 16 blood transcriptome conditions

Genes (19):
- BRK1 (BRICK1 subunit of SCAR/WAVE actin nucleating complex)
- LOC401397
- ATP5F1A (ATP synthase F1 subunit alpha)
- CIAO1 (cytosolic iron-sulfur assembly component 1)
- MRPL34 (mitochondrial ribosomal protein L34)
- CNIH1 (cornichon family member 1)
- TIMM21 (translocase of inner mitochondrial membrane 21)
- TMEM14C (transmembrane protein 14C)
- C15orf61 (chromosome 15 open reading frame 61)
- HPRT1 (hypoxanthine phosphoribosyltransferase 1)
- RPS28 (ribosomal protein S28)
- ATP5PO (ATP synthase peripheral stalk subunit OSCP)
- TRAPPC6A (trafficking protein particle complex subunit 6A)
- SMIM11 (small integral membrane protein 11)
- MRPL9 (mitochondrial ribosomal protein L9)
- PDHB (pyruvate dehydrogenase E1 subunit beta)
- ATG4C (autophagy related 4C cysteine peptidase)
- GORASP2 (golgi reassembly stacking protein 2)
- RPSA (ribosomal protein SA)

Module: M15.87
Module aggregate: A1
